Organism: Homo sapiens
Source: GTRD 20.06 (part 1 of 6)
Method: at least one ChIP-seq meta-cluster of the factor in the promoter, -1000 to +100 bp from the transcription start site

Bound genes (15612):
PIP5K1A, COG8, PABIR2, ENSG00000221031, FAM162A, BRMS1, PDE6B, CEP57, ZNF280C, DDI2, ZDHHC8, KCNIP1, ALDH7A1, RAB39B, SPOCD1, KIF6, INPP5F, MATR3, STX7, SPIDR, SPRYD3, C3orf18, RC3H1, ENSG00000235189, ITK,
TRIM11, ZNF687, SLC35F2, KMT2D, CYP4B1, FAXC, BARD1, CALB2, FUS, NMT1, IGDCC3, GLTC1, NEK2-DT, SLC30A6-DT, METTL14, ZKSCAN8, AC092171.4, CFAP119, ENSG00000258285, SNORA26, MLH1, ADAD2-AS1, ENSG00000279198, PRTFDC1, DPPA4,
EMC7, CFAP46, MCAM, POMT1, ENSG00000203546, FDPS, DDX51, CCDC42, LRFN3, ZNF268, RUSC1-AS1, GALNT3, TMEM30A-DT, NEDD8, RPP30, RN7SKP168, RNU2-51P, ZNF316, AC104123.1, RABEPK, AL162274.2, ZNF12, LIPT2-AS1, MIR30A, PCDH1,
NAV1, SCRN2, AL359636.1, ZNF850, ENSG00000248821, SNX33, ENSG00000260702, AK6, ENSG00000227799, AC132872.1, MITF, ENSG00000228043, TOLLIP-DT, TFAP2A, PDHB, ITIH5, RMI1, UFM1, TMEM127, TNIP2, LRIG3, NEK5, MROH5, LOC100130612, TAF6,
IL17RD, ENSG00000264458, DEPP1, ATXN1L, USP46-DT, CMBL, TSC2, TASOR2, STX8, OSBPL6, AC090527.3, NHERF1, PIMREG, KBTBD11-OT1, CXCL2, ROMO1, ENSG00000272969, LOC124902108, EDARADD, GSTK1, LINC02098, AP3M1, GZF1, TMTC3, MRPL58,
UPF1, SDR16C5, FXR2, WDFY1, ENSG00000241146, ST6GALNAC6, TANGO6, ENSG00000267858, PLAGL1, SEPTIN4-AS1, SLC12A9, SLC27A2, KIF9, PAXBP1-AS1, PITPNM1, CYTH3, TFCP2L1, ENSG00000234997, STAG1, PPP1R14B, DNAH14, CCND3, FLJ38576, VAV1, EVPL,
ENSG00000214439, CDC50A, ENSG00000246250, ARMC1, NAT14, F3, AC068389.2, AC139887.3, IGHV1-3, GID4, SKAP2, PAXIP1-DT, SLC31A1, PCYOX1L, RABGAP1L, SLC8B1, WDCP, TWIST1, TXNRD2, RPS6KA2, GCAT, TUBB2B, B3GNT2, SMAD6, KHDC1-AS1,
ADRA1D, LAD1, OTULINL, EHD2, FBXO36, PODN, ENSG00000257221, DPCD, PDGFB, FOSL1, MTURN, XKR4, ARHGEF1, RPL9P24, MMD2, AKAP6, FKBP9, FAM222B, AP000769.2, THUMPD2, KLHL32, ZMYM1, CORO2B, CHCHD2, GPATCH2L,
UCKL1, ALAD, CCT3, LINC00680, ITPRID2, SCLY, SYT7, TRMT1, ZNF252P-AS1, AP001107.5, TMEM94, GGN, WASF1, EIPR1, TSC1, BAMBI, RPL32P3, HAUS4, ATP6V1E2, ETFRF1, CALCOCO1, AOPEP, IL10RA, ADD3, EWSR1P1,
SEPTIN5, ZCCHC18, ENSG00000254973, PARP3, NUP35, MSH4, MAP3K13, NSG1, CC2D1A, RGS9, TRIM17, EFNB3, URB1, CYB561A3, ENSG00000278952, SLX4IP, SLC12A4, ENSG00000258325, RERE, AC100835.1, ZNF23, ENSG00000255254, ANKRD13A, ATMIN, GRK5,
ENSG00000255121, FAM229B, RFC5, IFT43, TTK, CHRNB2, ENSG00000239881, TIMCC, AP1S3, TUBA4A, DHFR2, LOC124904634, RMRP, AC079174.1, IL4I1, PDZD7, ZNF580, GTF2H2C, RPS5, HSD17B11, SLC24A4, UEVLD, DNAJC14, JMJD4, SLC35E2B,
CEP128, CKS2, ZNF518B, GTF2IRD2B, DUT-AS1, KCNK15, STX18, RIOK3, AL359317.1, GSTM2, RN7SL371P, ADORA2A, AC010319.5, EPM2A, CSNK2A1, GTF3C6, TMEM65, RAB5IF, QTRT2, MIR4672, EPS8L1, RN7SL417P, ENSG00000243810, ZNF503-AS1, IGSF9,
ENSG00000215790, UTP14A, ENSG00000235497, SCYL1, MUL1, SAP30-DT, ENSG00000254427, AC069213.1, TTC39A, BOLA3, WHR1, IKZF5, FBXO41, LAMTOR1, MRPL46, CIB4, CHRDL1, SSH3, ALS2, TMEM186, CENPS, ECE2, SETD9, FRS2, TTC17,
ENSG00000261147, SHFL, IGSF9B, MYZAP, SEMA5B, CELF5, STX1B, CAMKK1, HM13-IT1, OCEL1, CDC42BPA, RPS2P52, CANX, FO704657.1, SAP18, SMIM10L1, ENSG00000273784, IL17D, INTS10, PRKRIP1, RCN3, HIF1AN, ZNF821, PI4KA, MRPS23,
CDK11A, SCAI, AC025048.1, ENSG00000232480, PRSS23, ACAD9, CDCA2, PHB1, ENSG00000258658, ENSG00000255679, MBD4, ZNF664, ENSG00000177337, ATP6V0A1, TMED1, ENSG00000271888, BTF3L4, PECR, STAU2, SYBU, ENSG00000237021, KEAP1, GM2A, SETD1B, ENSG00000271741,
RPPH1, RASGRF2, MIR4258, SLC61A1, MIR9-1HG, KRT10-AS1, YBX3, SSBP3P5, AL138966.2, AC073842.2, RAD51AP1, ENSG00000277072, ENSG00000275515, CORO1C, ITGA3, LSM14B, TTC14-DT, CDKN1A, ZFYVE28, AC008734.2, TCEA1, PTPRK, FUCA2, MUC1, CENATAC,
PSPC1, SELENOOLP, CENPO, LCORL, AC127002.2, CYB5D2, ARL2-SNX15, PWWP2A, SH3BP4, SNORA50C, GOLGA3, ENSG00000234336, BLACAT1, USP22, CCP110, MTND1P32, ATP2A1-AS1, HEXIM2, AC023051.1, KRABD2, PDCD6IP, EPHX2, HNRNPUL1, MICB, IER5L,
LINC01730, PON3, DUSP10, AC073333.1, LIX1L, ADAMTS17, IFRD2, THAP8, IFNGR2, NEBL, UQCC5, RRM2, CREB3, SPATC1L, TSPAN33, RN7SL2, ASB2, FLT3, DGLUCY, AC073912.2, KCNC3, NFKBIA, ARPIN, TMEM63C, INO80B,
LINC01275, ENSG00000280161, CTB-30L5.1, TPD52, RPUSD2, FZD10-AS1, BLMH, KIF3B, DICER1-AS1, CRKL, FSCN1, CGB7, PIH1D1, AC008622.2, MYH9, SLC36A4, AC022784.3, PFDN5, ALKAL2, ARHGEF39, ZFX-AS1, HECA, CARD19, RPL7AP8, FSIP1,
GALNT13, PLRG1, AC108134.2, TTC28, FYTTD1, MIR3195, IL6, WDR83, CUL9, ENSG00000279744, AL512604.3, EPG5, SCG3, ALKBH8, MGME1, DNA2, ZNF236-DT, THTPA, CSF1, EMC10, ENSG00000279673, UBE2L3, PNRC1-DT, PFKFB3, CAPN7,
MAPK8IP1, LZTS2, HMCES, ZKSCAN5, LINC01886, NXF1, ZNF528, H2AC4, MEIKIN, ACY1, HNRNPH2, HUWE1, FBXO11, SLC35A1, LIMK2, AC078802.1, LINC00358, BTAF1, AZU1, ENSG00000226856, GFOD3P, KCTD19, DUSP22, ZMYM3, MGAT2,
TOPORS, ITPA, SOX12, ZNF436-AS1, H2BC14, DAZL, CFAP299, BICRA-AS2, NDUFA8, UNK, LINC00937, SACM1L, CELF2, ENSG00000225392, EXOSC7, SORBS2, RPP40, ENSG00000258691, GEMIN7, SLC25A35, XIST, ENSG00000266950, SEL1L2, ATAT1, ABHD16A,
AK9, STARD7, HIGD2A, XXYLT1-AS1, IL12RB1, THEM4, TBK1, ZFP30, KREMEN1, ACTG1, ENSG00000229715, RPAIN, FAM217A, ACAP1, MIR4754, PRELID1, CNIH4, TSN, UBE2M, ARPC4, DNAJB1, SWSAP1, PCMTD2, DGAT2, POLR2I,
TRPM5, PHETA1, PIP5K1C, ATP6V1A, LINC01322, LOC107985532, SEH1L, FMN1, ENSG00000259709, ENSG00000260923, LUC7L2, ENSG00000260173, POLK, AL139099.4, EEF1D, FGF9, COX7A2L, RB1-DT, ADCY3, NHLRC2, POU3F2, ZNF799, NUP153, DBF4, RDH10,
ACOX3, TUBA1A, TTC9C, SOX8, CPNE7, TRIO, ESYT3, ENSG00000218561, P4HTM, AC017083.1, CCNC, APOLD1, CAMK2D, LCA5, RNA5SP21, SUPT4H1, PLCG1, ABHD1, KCNK7, ENSG00000267036, KCTD11, ENSG00000263627, RHBDD2, ST7-AS2, LY6E,
NKIRAS1, USP18, SALL2, PPP4R2, DDX27, NCOA7, MRPL53, NBAS, AC063923.2, NAA40, ENSG00000259498, KLHL35, GPAT4, AGBL4, SEMA4C, ENSG00000276718, RALA, LOC100505942, OARD1, SLC35B3, CDC42EP1, PTPRB, ENSG00000248846, LINC00574, AC007493.2,
MMP17, SNORD35B, ADGRL1, ENSG00000272273, TSNAX-DISC1, ENSG00000275038, VPS33B, AMN1-AS1, TMEM39A, FNIP1, AC021549.1, HSD3B7, NDUFA13, RTP5, TSPAN9, ENSG00000224043, DARS1, GOLGB1, FRZB, RTKN2, COL4A6, RUSF1-DT, CFAP144, MAP1LC3B, SDSL,
MRPS33, RBM27, WBP1, TRAPPC14, ADIPOR2, DNASE1, RNA5SP18, DSG2, ENSG00000280277, SLC25A12, ANLN, RAB5C, EPB41L1, KDELR3, ENSG00000225513, ZNF33A, ENSG00000272679, AHCTF1, HTT-AS, CPNE5, GNA13, PER3, WDR73, IDH3G, CAPN10,
PRKCB, LYPLAL1-DT, ENSG00000237864, COL18A1-AS1, TXNL1, DZANK1, RSRP1, STK4-DT, CDT1, TMEM80, ENSG00000275294, AC005696.1, ATP6AP2, PI4KAP1, MTF1, RHEB, CASP10, USP27X, PHIP, ZSCAN9, GCC2-AS1, ENSG00000255234, LRR1, H1-0, HCFC1R1,
WDR6, ANKRD13D, CDH18, ELAVL1, SLC25A46, AC084125.1, MIR4733, ENSG00000225864, ABHD10, MCFD2, SLC7A11, ZFTA, CCDC117, UBE2Q2P1, ENSG00000239523, ZNF436, ENSG00000251309, EPB41L4A, ZC3HC1, ACO1, LETR1, RNA5SP429, ARID1A, CDC20B, LINC00662,
ACTN1-DT, HNRNPR, C14orf119, PPT1, AL133396.2, ZNF445, ZNF862, RANGAP1, VCF1, OGT, GPR162, GNB1, SALL1, BORA, CST9, TDRD12, ENSG00000254027, ECPAS, MDP1, TLX3, SLC2A4RG, ENSG00000214269, SHANK2, DNAJC1, ENSG00000183308,
LYRM9, ENSG00000279656, ENSG00000271538, ENSG00000225264, POM121L2, BCKDK, DYNC1LI1, ENSG00000279931, HYAL1, TRA2A, ENSA, PAWR, HDAC7, CNOT2, VRK1, CRCP, MBTPS1, HADH, COPG2, IL12B, TMEM217, HNRNPH1, CCNA1, LAMP2, RIMKLB,
CHD9, SPOCK3, LOC124900285, FAM204A, ZNF232, ZSWIM7, ZNF785, FOS, KDM3A, CENPA, CAD, CMPK2, LINC01586, ZMYND12, SERPINE2, ENSG00000267314, PIGB, TAT-AS1, FANCI, IMMT, PIK3C2B, GREB1L-DT, LINC02749, CCDC163, ATG7,
CEP20, FOXP1, PTPRVP, UBA6, USP44, ZFP28-DT, AL049874.3, STAT2, LOC105372480, MYL3, SUN1, TIMM22, SYNGAP1, DZIP1, AC073283.2, BAIAP2-DT, SDC2, ZNF507, ENSG00000279393, ADAMTS20, BCL2L12, TTI1, SSBP3, ENSG00000268361, PLEKHB2,
AC011498.1, PLEKHO1, ATRNL1, SHPRH, TRAPPC11, EFNA5, CFAP69, ARMC5, SDHAF2, AFG2B, ARID4B, GINS2, PLPPR3, PTPDC1, NVL, PRKAG2, ENO1-AS1, ENSG00000268061, NRBP1, LINC01775, SLC1A4, ARPC1B, DENND2B, BRAT1, POGLUT1,
EFEMP2, SMARCC1, MYH9-DT, HOXC6, DPH3, CEP83-DT, NAA11, H1-9P, SETD4, MIF, WDR82, TOR2A, RN7SKP92, TMTC4, AC211476.2, DNAJC30, CAB39, PPAN, KIF4A, TAF5, DGKQ, MAPRE2, IFT70B, ENSG00000213204, STXBP5L,
TFDP2, RASSF7, MSANTD4, CADM4, ENSG00000119812, RUNDC3A, ENSG00000274086, TSR1, ACER3, NANOS1, TRAPPC4, SLC66A3, HMGCR, STEAP2-AS1, PTPRS, MTRF1, UBQLN1, ECSIT, PTENP1-AS, MXD1, NUDT7, DNLZ, MIR6797, LINC00229, TRPT1,
ENSG00000263934, NELFCD, MEX3B, FABP5P3, SNORA57, FRMD4B, ENSG00000280265, TRAPPC9, STAM2, FMR1-AS1, PLSCR4, MIR3124, ENSG00000219926, TMEM150A, MYL12A, MTA2, CASP9, PARAIL, ENSG00000241418, ENSG00000228860, GASK1A, ENSG00000271380, KIAA1191, AC090115.1, ENSG00000256861,
FICD, ATPAF1, PGAM5, ETAA1, SPTBN1, MYO1D, RNASEK-C17orf49, BLOC1S5-TXNDC5, AC022523.1, TEDC1, PALLD, ENSG00000242242, IGFBP3, MIPEPP3, RBMS1, ZNF397, BRF2, BCAR3, AC096577.1, ZNF829, AL162171.1, UQCRQ, PRCD, RIC8B, BMP2K,
STIP1, INSIG1-DT, PPARG, CCDC121, CCDC112, SLC38A1, ZNF627, PPM1F, RNY3P11, RAD9A, PLAC9P1, PSMC3, HDAC2, YRDC, AC002310.2, METTL15, ENSG00000238165, CEP19, BMP8B, GLE1, PARP12, PFDN4, COX5A, FOXJ1, DST,
MT-TY, SHROOM3, ENSG00000267191, RABGGTB, ENSG00000236255, ERCC5, AC105345.1, RN7SL784P, GATD1-DT, TFB1M, MCF2L2, PPP6R2, CHKB-CPT1B, PPP3CB, XNDC1N, MTFR1, RPL36A-HNRNPH2, KLHL27, FBXL19-AS1, CSKMT, SPOPL, ENSG00000266913, MACC1, MIA2-AS1, ENSG00000261459,
FTCD, CLNS1A, CETN3-AS1, AL034548.1, JADE1, DLEU2, AL109614.1, TAF1C, DIS3L, MYO1C, FNDC11, PSD, SAMD14, ARL3, SQSTM1P1, ILDR2, PHF21B, TCIRG1, MARCHF7, NEUROG1, RBM17, PCSK7, PRR5, PSPH, MIR4710,
NFATC4, DYNLL1, AL512625.2, ENSG00000236153, KMT5B, ANAPC16, EFR3B, NOC2L, MBOAT1, FHIP2B, EXTL3-AS1, AC022509.3, OGG1, PIRAT1, UBC, CSTF1, PRRG4, AR, SNORD95, AP5B1, AC027682.6, ANKRD6, AC093512.1, TTPA, HOXD1,
ENSG00000283352, ACTL6B, PRPF3, RELB, EYA3, RNF220, THUMPD1, ENSG00000235363, AC016737.2, ENSG00000256500, ENSG00000254067, AL807752.2, MRI1, AP001972.4, C17orf114, USE1, GUSB, LOC101929408, ATP11C, GPAM, MRPL32, FBXL3, SGMS1, ZZEF1, ARFIP2,
BASP1-AS1, ANKRD55-AS1, NXPE3, AP1G2, DSP-AS1, MT1H, KLF5, RNF217, DPH5-DT, RBM7, MAP3K8, SAFB, ARHGAP45, SLC71A3P, LOC101930276, SYNGR1, SNRNP27, KCNQ2, OSMR, RETREG2, LOC124902453, CD22, POLR1H, EEPD1, MGAT4A,
CLCN3, SLK, RBM20, AMBRA1, GOLGA5, CHAF1A, ADGRF5, KLK10, SETD2, GCSH, ARHGEF2-AS2, CARD10, FN1, CNTNAP2, NCAPD3, DPAGT1, AC136475.7, LIG4, CEP97, LTAP1, ENSG00000279212, IL5, MN1, AL008635.1, LAMA2,
CD70, SDC4, RESF1, MIR4746, ARMC7, GALC, ZNF839, FNDC3B, RECQL, E2F7, WNT9A, SEMA6A, CHGA, OVOL1, SDHB, INTS4, AC022509.4, ENSG00000279491, TRIM13, NFU1, GRM8, HES2, RPS3, CD24, AASDH,
SAE1, TCF3, RNF207, NPTN, ENSG00000226944, RPF1, AC010907.1, NDC1, RNF216P1, ENSG00000251131, SEPTIN7P9, WASHC3, LINC00877, PRSS12, PTRH1, PELP1-DT, SEPTIN4, BLOC1S2, REV1, PLGRKT, MTERF3, STAC, PPP2R5D, C2, ENSG00000225530,
TFPI2, DESI2, ERCC1, SMARCAL1, AATBC, EIF2AK1, MCM8-AS1, PARD6B, FRAS1, ENSG00000267063, MARCHF8, CLTB, LINC01569, ENSG00000270177, MPZL3, MYCL, DBP, ASB1, ANAPC1, HDAC11-AS1, ENSG00000276805, TMEM69, IFI27L2, AHI1-DT, ENSG00000226954,
TEX261, ENSG00000265818, SENP6, PNCK, FAM24B, AL139286.2, DPYSL2, STMN3, BRWD3, ENSG00000270562, RDH14, PADI2, QTGAL, PHF1, BAG5, CACNA2D3, RPS29, TMEM263, NDOR1, CHCHD3, ING1, COX6A1, RNU5E-4P, ADRA2B, ENSG00000254271,
ATP6V1B1-AS1, BUB1B, CNGB1, STAT6, ZNF516-AS1, NPDC1, RABL2A, DEF8, PARP2, SMDT1, PLBD1-AS1, RNVU1-2A, NFYC, IQSEC3P3, PCIF1, HDGFL3, PLPPR1, FAM169A, NAT9, CASP8AP2, Telomerase-vert, BCAR1, IRF9, ENSG00000280132, MYOCD,
MDM2, CDK2AP2, DEPDC7, COL14A1, ENSG00000269014, TPRKB, RCCD1, IFNAR2-IL10RB, SLC17A6, ENSG00000282996, SPCS2, ATP2B1-AS1, ENSG00000253445, LINC02506, RNVU1-31, TLE4, CH25H, LOC124904522, TMEM91, TMEM121, MAP7D3, ZBTB20, AC010729.2, ENSG00000255439, ENSG00000250654,
LOXL1-AS1, YKT6, MGLL, PIGW, MELTF-AS1, SLC37A3, RRAS2, ZNF37BP, NPIPB2, ENSG00000227175, ENSG00000214999, RAB24, DRC7, BIRC6, ENSG00000256591, TARBP2, TRAPPC12, CRBN, SOCS3-DT, FAM89B, DISP2, AC115102.1, AIG1, CNBP, ZNF343,
ATIC, TAF10, APC2, NPRL2, CD151, LOC100652758, ZEB1-AS1, CHPT1, ENSG00000239911, ENSG00000278334, TGFB2, H2BC26, NDUFA11, OLIG1, HSPB1, CCDC9B, C5AR2, ENSG00000213120, ENPP5, PTPRCAP, ENSG00000251357, CSTF2T, FNBP1, PIBF1, ENSG00000226864,
MDH2, ENSG00000267280, MLPH, ARID2, NR4A3, ROCK1, ARHGAP29-AS1, TBX1, ACVR1, MCTP1, SPATA18, PDZD9, ENSG00000230157, TBCCD1, ADGRE3, ENSG00000267228, WARS1, MPDU1-AS1, MDGA1, NKIRAS2, ENSG00000245552, CCNG1, RNF40, PDLIM4, LINC01514,
TET1, AL137796.1, SERGEF, LZTS3, EPC1-AS1, HES4, PRDM9, SRFBP1, MARCHF9, SPPL2B, ZNF791, PGAP1, CFAP57, ZFP28, PDP1, TTC16, BET1L, CD109-AS1, AC005288.1, ZNF543, RNU2-63P, PEPD, CEP152, FLYWCH2, CKLF-CMTM1,
IMMP2L, GTF3C3, IBTK, FAM174B, MTA1-DT, LRRC14, PCGF2, SLC4A8, HPSE2, ENSG00000275157, YARS1, TRIT1, CEP131, AC134349.1, ENSG00000242960, GTF2A2, RPL23AP94, MGST3, ENSG00000261886, ENSG00000196605, ATF7-NPFF, FNIP2, RAET1E, FANCL, CAMTA1,
ENSG00000233705, TMEM86A, TSNAXIP1, EML1, PYGO2, SLC15A3, HSPBP1, TMEM129, TMED7, LHX6, KCNS2, ENSG00000280331, SCRT1, DLAT, TMSB10, DPYSL5, CCDC146, CBLL1, ABCC8, FBXW5, CUL5, KIAA1614, CFAP276, ECHDC2, KIF19,
PJVK, COSMOC, TMTC1, ELMOD2, ZNF410, AL645608.2, AC069148.1, PLIN3, MMRN2, MICALL2, MIRLET7IHG, ENSG00000275674, LRIG3-DT, ENSG00000248101, RHOBTB3, NEIL1, AC018680.1, LPGAT1, MEGF11, ENSG00000203761, COPS3, SLC10A7, HDAC4, MIR4638, FBXL7,
MPHOSPH8, HSPA9, STX11, GDE1, ENSG00000237947, DNTTIP1, RNU1-1, ENSG00000267395, AC131235.3, MIPOL1, KRTAP12-1, RPL22L1, CPSF3, P3H1, NELL2, BCRP8, EME2, VWA5A, MIR193BHG, SNX18, UBXN8, EML3, LRSAM1, RABAC1, MIR378D2HG,
GIMAP8, LOC105372165, EOLA2-DT, TSTD3, GANC, EMG1, LRRC34, APOC1P1, MMS22L, PPP2R3C, ILK, CCDC160, FAM151B-DT, CCDC122, PDHA1, SMAD7, THAP11, SCAF1, ASXL2, ITGB1-DT, POLD1, RUSF1, PCNT, PAF1, ATP5PD,
COP1, ENSG00000263307, RBM33, ENSG00000248996, ENSG00000261514, HS3ST2, CAMK2N2, NSUN3, AL358473.1, TLN1, CRISPLD2, RPS16P1, ZBTB49, ATRAID, ENSG00000261485, ZNF774, SRRM3, PCSK6, POC1A, ARHGDIA, BAD, MISP3, RPL3, PSMA5, RNPC3-DT,
LSG1, TAF8, LINC01117, AP000781.1, CSRP2, ENSG00000267278, ENSG00000264300, LINC02851, SNRPB2, MED25, GSTP1, MYO9A, ENSG00000252211, CLCN6, RAD21, LINC00853, TBC1D15, SLC17A6-DT, TFEB, AP1S1, ZC2HC1C, MYADM, UMPS, ARL6IP6, ATP5MG,
AC073508.3, ENSG00000239332, CCT6B, ATP9B, SMIM43, ACTB, ENSG00000124224, MYO1B, LNCATV, KLHL17, NRN1, SORCS3, DDX11L17, EBLN3P, AC092807.3, ENSG00000225981, PITPNC1, TASOR, DCLRE1C, MYCBP2, EXTL3, ACTN2, SFRP4, JMJD7-PLA2G4B, CCNYL1,
ART5, GALNT1, UAP1L1, ENSG00000282278, GNG8, LINC01635, CHMP4A, APMAP, VPS16, CTTN, RCC2, ENTPD6, AC084018.2, TMEM63B, CRACR2A, AC092117.1, MYH14, ASH1L, ENSG00000256377, TNFRSF8, CLBA1, RSPH4A, SWAP70, SEMA3D, TMEM209,
ENSG00000176912, GTPBP3, MMP11, BMS1, ZNF408, AC009720.1, ENSG00000260249, CTPS1, NDUFS2, DYNLT3, RNF19A, ENSG00000271022, PHACTR2, TMEM161B, CD164, ZNF438, LONP2, DAXX, PHF24, FBL, TAF11, MFSD2B, B3GAT1, LRRC3-DT, TTYH3,
IFT122, RAP2B, MAPKAPK3, PPP1R13L, DRD3, MRPS10, H2BC9, LINC01623, PHF12, SPAG4, NEPRO-AS1, ENSG00000111850, ETF1, VMA22, GTF2IP4, RBPJL, ENOPH1, CLN5, MYT1, LRP11, RNF114, RRN3P1, SLC7A2, SCAPER, ENSG00000240063,
ENSG00000260081, TYW3, ACRBP, LINC01003, MIR1180, IPO11, CHD3, TBC1D32, GPR137, EXOC2, SEC24B, MFSD1, SPRTN, CHD8, AL590787.1, STKLD1, LAMTOR3, JAKMIP1-DT, SDCCAG8, ZNF2, COLGALT2, ANKRD42, LINC01494, PFN1, SYCE3,
NRBP2, LOC105372068, DNAJA3, CCT6P1, HAUS5-DT, PTPRD-DT, LSM3, ZNF84-DT, SYDE2, TMEM229B, SLC35E4, PHC2, DYNC1H1, CNP, LNX2, RAI1, SORBS1, BTG2, SNX29, HPCA, SMPD4BP, EPHX3, ENSG00000259595, PAK3, LRRC59,
TSSK3, ZNF207, ENSG00000184414, MEGF8, SDF2L1, C5orf34, THYN1, LOC105372558, SELENOO, SLC43A1, LSM7, LOC101929227, TAX1BP3, ERAL1, UBA6-DT, TFRC, ZC3H4, HOXC8, LINC00466, MT2A, LOXL3, DDIT4, KIF13A, ENSG00000261884, SNORA14B,
C5orf22, YBEY, TMPO, ZSCAN5A-AS1, ENSG00000225511, KDSR-DT, AL160408.2, ENSG00000234595, AL020996.1, LINC00667, TRNP1, TRPC3, TMEM167A, UBXN2A, CRTC3-AS1, NIPAL2, LOC105373496, ENSG00000233937, PIKFYVE, APLP2, INPP5B, ENSG00000237004, IL13RA1, BANP, VCPIP1,
ENSG00000226419, ATG4A, ENSG00000272677, MANEA-DT, CHMP3, LINC01600, DEPDC1B, SNX9, PKD2, YPEL3-DT, COPZ1, RN7SL1, NCOA1, FBXO2, RPLP0, SLC39A11, ZNF112, PLXNC1, NSFL1C, HEMK2, ENSG00000279708, RFX7, ANK3, WASHC2FP, ENPP4,
MRPS27, MAN1A2, SLMAP, RAB11B-AS1, SCP2, RAB4A, MDC1, MPHOSPH6, ACTR3C, MIR31HG, SUGCT, SH3PXD2A, COL8A1, ENSG00000223797, LOC101928295, DOCK4, KARS1, CHCHD6, ATP6V1G1, TRPM3, RPL27, CDV3, HYPK, HAT1, ENSG00000260018,
TRBJ2-6, H2BC11, AL589923.1, TSLIG2, ENSG00000253917, MRNIP-DT, PANK1, ENSG00000269533, SDHAP2, SUPT6H, PTPN23, FAM124A, SDAD1P1, HMGCS1, SYNPO2, GREP1, HSD17B1, LSM5, TENT2, PRMT1, RBPMS-AS1, EIF3L, H2BC15, ENSG00000280321, CLDN1,
LOC105370532, MIR3928, EIF2S2, AC008115.3, ZDHHC18, NUP62CL, RPL23AP79, NUDT1, ATG13, CHURC1, ENSG00000245526, NDUFA9, LAPTM4B, ENSG00000257129, CHST3, AC109462.2, PLEKHG4, GPN2, DRC3, C11orf97, LRRC32, PIWIL4-AS1, TMPOP2, PTP4A2, CASD1,
SNCB, VPS25, MZF1, KIAA1671, STAMBP, MEIOC, NEURL2, AKAIN1, C2CD2L, SNX10-AS1, ZNF394, AREG, LRRC37A3, ZNF639, ENSG00000260285, ZSCAN23, TIMM23, SLC71A2, MSH6, NMT2, CDH13-AS2, AL451085.1, B3GALT1-AS1, ATP5MF-PTCD1, DOP1A,
FGD6, PSRC1, CRYZL1, EEA1, TP53BP2, ATP13A1, ADD3-AS1, TGIF2, RNF32-DT, ENSG00000271727, BTBD7, HNRNPC, ZFYVE19, MAN1B1-DT, LRFN4, YPEL5, ENSG00000267299, BEND7, GRPEL2, PA2G4, ZNHIT1, BAZ2B, DUSP8, TONSL, ABHD5,
ELOF1, LOC100288637, ARHGAP42, UBFD1, COA8, CA1, SHTN1, PPP1R10, GALNT7, BCKDHB, MBNL3, EML2, RNU6-383P, EFNA3, ODF2L, AC087164.1, CTNND2, STARD8, CCDC34, DHX15, ENSG00000228293, AC099811.4, DDX28, SVOPL, SRCAP,
TEAD1, SDK2, METTL24, SETD5, ZC3H10, ZNF138, LCMT2, PSMA3-AS1, ENSG00000260007, CDRT15P3, LOC105373974, TLE6, TBXA2R, PLBD2, FRY, LINC02848, DNMT3L, PPT2-EGFL8, TCEAL9, TCP11L1, PARL, SANBR, GSG1L, PDZD8, CIT,
KPNA7, APTX, CDC42SE1, OXNAD1, LINC00620, CCNT2, MIX23, ENSG00000235616, ETV3, TMEM268, PRPF31, TMSB4X, ZNF835, ZNF576, CFAP20DC, SNAP25-AS1, PRKCG, ENSG00000259054, ZNF358, GFRA3, CCDC174, C8orf33, ARHGAP28, MPRIP, RPS4XP16,
ENSG00000257622, PHKA1, DOT1L, RFC1, DNM1, ATP6V0E2-AS1, PPP1R16B, OAF, MTFP1, RNU2-37P, RAB4A-AS1, SLC38A12, ETNK1-DT, OTUD7A, MET, SLC20A2, ANKRD65, NDUFAF2, GPATCH2, RSAD1, ALDH4A1, AC008914.1, DDX39A, SMAD4, ENSG00000276089,
PSMD12, C1GALT1C1, LOC124900311, DHTKD1, ENSG00000268434, OGA, ENSG00000260430, LOC105369147, EFCAB10, STX4, MIR200C, ENSG00000273004, ZNF607, EFHD2, PLOD1, PRANCR, VIPR2, NIPSNAP3B, STAT1, RESP18, AC093677.2, ARHGAP40, TRMT10A, ENSG00000248668, COPA,
LRRC10B, SNORD12C, CAMSAP1, LRRC43, LRRC8C, MYORG, AC018730.1, ZNF629, HSPD1P12, GOLGA2, RPS27A, MIR5689HG, TCOF1, MAPK7, FTX, RNA5SP155, SRSF11, IFT56, RBM4, HERC3, STAT3, NLRC5, AP000640.1, PTEN, TEX19,
SMC2, ZNF649-AS1, GATB, ZNF396, ACSL1, PTGES2-DT, NRF1, CACNA1H, MIF4GD, PKD1-AS1, FEM1B, LOC124900275, LYPD6, PRKAA1, LMNTD2, CERS4, RNU2-17P, PIGG, FAM227A, C2CD4A, GRK3-AS1, ZNRF3, SEC31A, FBLN7, SLC38A2,
AP000347.2, SPTAN1, MAP7D1, CRHR2, SLC35G1, HS6ST3, MIR4530, FZD7, BLTP2, AC016027.1, ENSG00000188002, ENSG00000257808, MAPKAPK5, AP005329.3, FOSL2-AS1, SOS1, ERV3-1, CUL1, GTF3C1, ENSG00000264187, COPG1, HJV, NUAK1, RADIL, ENSG00000264066,
STRADA, CLDND1, LIPE, ZFAND2B, PKIA, CDKAL1, TMEM273, KIAA0930, MPND, CLEC16A, ARFGEF1, NUDC, ENSG00000269038, ENSG00000272459, ZNF667-AS1, FREM2, PIGBOS1, EIF2B5, FUZ, HEBP2, THOC2, KIF1A, TMED7-TICAM2, TBC1D4, ELFN2,
ZNF713, TVP23C, ARPC1A, SYTL2, SAMD8, NET1, MOCS1, TMEM175, SELENOM, ASRGL1, MRPS24, EMX2OS, ZFP2, ENSG00000186047, KIAA0040, SF3A3, FZD1, CYP2U1, POFUT3, JUND, ENSG00000272562, ZFYVE16, YAP1-DT, SZRD1, AP3S2,
ENSG00000267676, MIR3912, SPATA2, SLC27A4, AC027228.2, ALB, AUP1, EPCIP-AS1, RN7SL3, HIST1H3C, SLC44A3, NRN1L, AC018926.2, ELMO2, MATN2, ESCO2, ID3, TMEM198, PGPEP1L, MYNN, ABCB7, HAPSTR1, CYBA, BAG6, YJU2B,
SLC1A1, PHYKPL, ENSG00000273537, SIAH1, EDC3, ALPL, NAPG, LINGO1, C2orf92, GPHN, FAH, ENSG00000229590, HOTAIRM1, MSRB2, HMX1, NHLH1, LNC-LBCS, GAR1, EIF4B, ENSG00000273345, METTL13, AC010205.1, ZNF736, TLL1, HIBADH,
MIR5188, MIR1258, SEC23B, SLC35D4, FLNC-AS1, BLZF1, PLB1, SPRYD4, TGOLN2, DISC1, GPN3, COG5, SLC35C1, MLF1-DT, PNMT, TBC1D30, C2orf68, GLI2, TRGV8, IRX5, MRPS22, GPATCH11, MRPS16, MARS1, CSPG4,
LHPP, GET1, RUFY3, TXNRD3, NDUFV1-DT, RNF166, RFNG, PTK6, ATG16L1, CC2D1B, CCDC40, NEU3, ENSG00000260352, TRIM45, DPM3, FAM91A1, AC006238.1, GPATCH4, NOL10, CLASRP, BAG4, VTRNA1-2, MIR124-3, PSMB6, PLD2,
MERTK, H2AC25, PLCXD1, LOC105274304, LINC01929, PEX11A, CNOT1, TPT1, HSPE1-MOB4, GRK6, SNORD54, CEP250, PCGF6, H2AC20, PTPN13, LARP7, RXFP4, ENSG00000237298, TBL3, GPI, SNRNP40, NHSL1, HABP4, ENSG00000232218, MTMR1,
ATP2B1, ONECUT2, SCAMP1-AS1, ALDH2, CELF1, KIF20B, ATAD3B, ENSG00000255292, CDC7, ARSA, TMEM11, KIAA1586, CPEB2, PIN1, SLC44A3-AS1, POLR2M, ENSG00000258186, CAPNS1, RHOU, KCNK1, GRAMD4, PRR11, AP001453.1, SLC7A4, H4C11,
NMRAL2P, RPAP2, TBC1D13, HIVEP1, ANKRD37, ACTR5, DVL3, DAB1, ENSG00000260584, ZNF391, FHIP1B, ANTXR2, POGLUT2, AC113398.2, ENSG00000271040, ENSG00000261029, LINC02658, ZNF615, SF3B5, COXFA4, CTF1, FBXW11, ENSG00000204860, CT70, ENSG00000283563,
ADAM9, TXNDC16, FAS, LONRF1, RFX4, SEZ6L2, AC243585.2, TAF9, LINC02774, CDKL5, ENSG00000283010, ACAN, MATN1, ZFP36L2, ADCK2, RUNX2, AC244453.2, VTI1A, SPATA17, GLB1L3, CEP57L1, PASK, CD99, AL731577.2, COMMD3-BMI1,
SNORA48, ENSG00000227262, STARD9, PCCB, GRK3, SYT5, TECPR1, CATSPERG, ENSG00000274934, NDUFB9, BCKDHA, MTREX, CSNK1A1, TAFA5, PLS1, ARMH2, TGM2, ENSG00000272710, ENSG00000224128, FIRRM, NAXE, ENTPD3-AS1, ENSG00000273257, ENSG00000232412, Z93930.2,
MORF4L2, CYP2F1, VMAC, HAUS3, CEP15, AL445685.1, WDR53, ENSG00000224032, ATOSB, SAC3D1, ENSG00000219329, ZCCHC12, PXYLP1, AC138207.4, SLC25A17, IFT22, RNF111, NTMT1, FRMD4A, FLT1, AC012358.3, RRBP1, ADGRG6, STAB1, OSR2,
AEBP2, PBK, LOC124906382, S100PBP, NUP214, YJU2, RHOQ, IGFLR1, AP003119.3, CDPF1, ANKRD63, COPRS, BLM, EPS15L1, MVB12B, PSMD13, TMOD3, DNAJC19, DGKZ, UNC5D, Z95114.2, GMDS, SP8, SNHG31, BCL2L13,
ENSG00000262560, NEURL1, PBLD, ZNF584, OSTC, ENSG00000230098, SS18, ENSG00000261242, BRD4, CBX4, WWP2, RGS11, COQ8A, ENSG00000238058, CYP20A1, RBCK1, GNAS, AC100778.3, EMC6, NUCKS1, RAC3, UTP20, CREB3L4, ENSG00000253395, GIT1,
FAM131A, ARID1B, HS3ST3A1, ERI3, NOP53, ATP7B, FRAT2, ZNF225, NFASC, ZNF488, NHEJ1, COQ3, MYO1B-AS1, RBSN, SCD, SMARCC2, FAN1, NRARP, KMT2B, BAP1, RPS26, SPOP, LAPTM4A, ABCD4, ARL1,
MRPS31P5, ATP2A2, HOXA6, GAS2, ENSG00000254979, AC009495.3, SYNJ2BP, ACSBG1, KTN1-AS1, ACVRL1, CLDN12, FAIM2, SLC49A4, GNG12, TM2D2, FUT3, ATG16L2, CENPV, RNF7, ZNF461, SBNO2, IMPA1, AMACR, MADD, CPT1C,
ENSG00000260404, SLF2, BMPER, ZNF236, RBM23, RNF141, PRKACA, UPP1, SUCO, PYROXD1, ERLN, ENSG00000111780, FOXJ3, TNFAIP3, LRRC52, CNPY3, ZNF654, PGP, CRACD, AC079336.1, ATG2A, ZNF141, EIF4G1, TMEM138, RPS6KL1,
ENSG00000270673, NEDD4L, GMFG, ENSG00000212127, C1orf174, GBF1, ENSG00000228903, ENSG00000269307, NR0B1, ENSG00000232599, PRDM8, DCUN1D4, LINC02643, MDN1, USP13, ARPC5, UTRN, LINC01366, SNORA51, ENSG00000279602, AC134682.1, SCRT2, CAGE1, POLR2J3-UPK3BL2, HERPUD1,
FMNL3, VWA5B2, PEMT, SNAPC2, LINC02028, MSH5, ENSG00000176222, MAP3K4, SLC25A34, RAB3C, BBS12, ENSG00000253552, EPHA5-AS1, NAA38, CDKL2, ELOVL1, PLXDC1, ZBTB1, PHLDA2, SYF2, TJP1, SDR42E1, TOMM7, PPIA, TGFA

Factor: AFF1 (ALF transcription elongation factor 1)
